# negative regulation of phosphatidylinositol biosynthetic process

Organism: Macaca mulatta
Source: Gene Ontology annotations
Aspect: biological process
Evidence codes: IEA electronic annotation

Any process that decreases the frequency, rate or extent of the chemical reactions and pathways resulting in the formation of phosphatidylinositol.

Genes annotated directly (2):
- PDGFA (platelet derived growth factor subunit A): involved in, IEA
- PDGFB (platelet derived growth factor subunit B): involved in, IEA

Identifier: GO:0010512
Parent terms: is a regulation of phosphatidylinositol biosynthetic process; is a negative regulation of phospholipid biosynthetic process
Regulates: negatively regulates phosphatidylinositol biosynthetic process
